Disease: immunodeficiency 107
Species: Rattus norvegicus
Database: Alliance of Genome Resources disease annotations
Description: A primary immunodeficiency disease that is characterized by the development of invasive and severe life-threatening infections with S. aureus affecting the skin and/or lungs and that has material basis in heterozygous mutation in the OTULIN gene on chromosome 5p15.
Identifier: DOID:0061076
Synonyms: IMD107
Parent terms: is a autosomal dominant disease; is a primary immunodeficiency disease; is a lung disease; is a Staphylococcal Infections
Evidence codes: IEA electronic annotation

Associated genes (1):
- Otulin (OTU deubiquitinase with linear linkage specificity): implicated via orthology, IEA based on OTULIN (Hsa)
